Organism: Homo sapiens
Source: GTRD 20.06 (part 1 of 13)
Method: at least one ChIP-seq meta-cluster of the factor in the promoter, -1000 to +100 bp from the transcription start site

Bound genes (32830):
5S_rRNA, 7SK, A1BG, A1BG-AS1, A2M, A2M-AS1, A2ML1, A2MP1, A4GALT, AAAS, AACS, AADACP1, AADAT, AAGAB, AAK1, AAMDC, AAMP, AANAT, AAR2, AARD, AARS1, AARS2, AARSD1, AASDH, AASDHPPT,
AASS, AATBC, AATF, ABALON, ABAT, ABCA1, ABCA10, ABCA11P, ABCA12, ABCA13, ABCA15P, ABCA17P, ABCA2, ABCA3, ABCA4, ABCA5, ABCA6, ABCA7, ABCA8, ABCA9, ABCB1, ABCB10, ABCB4, ABCB5, ABCB6,
ABCB7, ABCB8, ABCB9, ABCC1, ABCC10, ABCC11, ABCC12, ABCC13, ABCC2, ABCC3, ABCC4, ABCC5, ABCC5-AS1, ABCC6, ABCC6P1, ABCC6P2, ABCC8, ABCC9, ABCD1, ABCD2, ABCD3, ABCD4, ABCE1, ABCF1, ABCF2,
ABCF3, ABCG1, ABCG2, ABCG4, ABCG5, ABCG8, ABHD1, ABHD10, ABHD11, ABHD12, ABHD12B, ABHD13, ABHD14A, ABHD14A-ACY1, ABHD14B, ABHD15, ABHD16A, ABHD16B, ABHD17A, ABHD17B, ABHD17C, ABHD18, ABHD2, ABHD3, ABHD4,
ABHD5, ABHD6, ABHD8, ABI1, ABI2, ABI3, ABI3BP, ABITRAM, ABL1, ABL2, ABLIM1, ABLIM2, ABLIM3, ABO, ABR, ABRA, ABRACL, ABRAXAS1, ABRAXAS2, ABT1, ABTB1, ABTB2, ABTB3, AC000035.1, AC000058.1,
AC000067.1, AC000068.2, AC000372.1, AC000403.1, AC001226.1, AC002059.1, AC002091.1, AC002094.4, AC002310.2, AC002310.4, AC002368.1, AC002384.1, AC002401.3, AC002401.4, AC002456.1, AC002470.1, AC002480.1, AC002480.2, AC002480.4, AC002550.1, AC003009.1, AC003035.2, AC003092.1, AC003101.2, AC003102.1,
AC003682.1, AC003685.1, AC003965.2, AC003982.1, AC003986.2, AC003986.3, AC003988.1, AC003991.1, AC004023.1, AC004052.1, AC004053.1, AC004054.1, AC004067.1, AC004069.1, AC004080.1, AC004080.4, AC004083.1, AC004147.5, AC004156.1, AC004160.1, AC004223.2, AC004231.3, AC004233.1, AC004233.2, AC004233.3,
AC004241.4, AC004257.1, AC004466.2, AC004466.3, AC004471.1, AC004471.2, AC004477.3, AC004492.1, AC004520.1, AC004522.3, AC004528.1, AC004528.2, AC004542.1, AC004584.1, AC004584.3, AC004597.1, AC004637.1, AC004691.1, AC004702.1, AC004706.1, AC004771.3, AC004771.4, AC004801.3, AC004803.1, AC004817.3,
AC004825.2, AC004828.1, AC004830.2, AC004832.4, AC004832.5, AC004837.2, AC004839.2, AC004847.1, AC004852.2, AC004854.2, AC004869.2, AC004870.2, AC004870.4, AC004882.2, AC004895.1, AC004908.2, AC004908.3, AC004917.1, AC004918.1, AC004975.2, AC005005.3, AC005008.2, AC005013.1, AC005014.2, AC005041.3,
AC005070.3, AC005072.1, AC005082.1, AC005089.1, AC005096.1, AC005100.1, AC005104.1, AC005154.3, AC005154.4, AC005162.2, AC005180.2, AC005224.1, AC005225.2, AC005225.3, AC005229.4, AC005256.1, AC005261.2, AC005277.1, AC005280.1, AC005288.1, AC005304.1, AC005306.1, AC005307.1, AC005323.1, AC005323.2,
AC005324.5, AC005332.1, AC005332.4, AC005332.6, AC005332.7, AC005342.1, AC005342.2, AC005355.1, AC005379.1, AC005381.1, AC005383.1, AC005391.1, AC005392.3, AC005394.1, AC005479.2, AC005482.1, AC005486.1, AC005519.1, AC005520.5, AC005523.1, AC005537.1, AC005540.1, AC005546.1, AC005550.1, AC005562.1,
AC005580.1, AC005586.2, AC005592.1, AC005597.1, AC005606.1, AC005606.2, AC005609.4, AC005609.5, AC005614.1, AC005618.1, AC005625.1, AC005632.3, AC005692.1, AC005692.2, AC005696.1, AC005696.2, AC005703.1, AC005703.2, AC005703.4, AC005736.2, AC005740.4, AC005746.1, AC005746.2, AC005746.3, AC005753.1,
AC005757.1, AC005759.1, AC005776.2, AC005779.2, AC005785.1, AC005786.2, AC005789.1, AC005828.2, AC005828.3, AC005828.4, AC005828.5, AC005837.4, AC005841.1, AC005845.1, AC005863.1, AC005884.2, AC005899.8, AC005901.1, AC005906.2, AC005908.2, AC005909.1, AC005912.2, AC005920.1, AC005920.3, AC005920.4,
AC005921.2, AC005944.1, AC005954.2, AC005972.1, AC005972.3, AC005993.1, AC005999.1, AC006017.1, AC006026.3, AC006033.2, AC006041.1, AC006058.3, AC006064.1, AC006076.1, AC006111.1, AC006111.2, AC006115.1, AC006116.10, AC006116.5, AC006116.6, AC006116.7, AC006116.9, AC006141.1, AC006146.1, AC006148.1,
AC006157.1, AC006159.1, AC006159.2, AC006213.2, AC006238.1, AC006249.1, AC006262.3, AC006299.1, AC006305.1, AC006357.1, AC006435.1, AC006435.3, AC006449.1, AC006449.2, AC006449.6, AC006450.1, AC006450.2, AC006482.1, AC006483.2, AC006487.2, AC006504.7, AC006511.4, AC006566.1, AC006581.1, AC006581.2,
AC006946.3, AC006947.1, AC006960.3, AC006967.2, AC006974.1, AC006974.2, AC007014.1, AC007014.2, AC007029.1, AC007036.1, AC007036.2, AC007036.3, AC007064.2, AC007100.1, AC007114.2, AC007193.2, AC007216.2, AC007218.1, AC007220.1, AC007223.1, AC007250.1, AC007278.2, AC007292.2, AC007327.2, AC007333.1,
AC007336.1, AC007336.2, AC007347.1, AC007349.1, AC007349.4, AC007375.3, AC007383.3, AC007384.1, AC007389.5, AC007405.2, AC007405.3, AC007448.3, AC007463.1, AC007493.2, AC007494.2, AC007495.1, AC007513.1, AC007527.1, AC007527.2, AC007563.2, AC007601.2, AC007620.2, AC007637.1, AC007638.1, AC007655.1,
AC007656.2, AC007663.3, AC007663.4, AC007671.1, AC007673.1, AC007686.2, AC007686.3, AC007728.3, AC007731.3, AC007780.1, AC007785.1, AC007787.1, AC007795.1, AC007834.1, AC007849.1, AC007879.1, AC007879.2, AC007879.3, AC007879.4, AC007881.2, AC007881.3, AC007922.1, AC007923.4, AC007938.3, AC007950.2,
AC007952.6, AC007953.1, AC007991.2, AC007991.3, AC007993.2, AC007996.1, AC007998.4, AC008011.2, AC008033.3, AC008035.1, AC008050.1, AC008060.2, AC008060.4, AC008063.2, AC008080.3, AC008083.2, AC008083.3, AC008115.1, AC008115.3, AC008121.2, AC008149.1, AC008154.1, AC008250.2, AC008268.1, AC008269.2,
AC008280.3, AC008395.1, AC008403.3, AC008406.1, AC008406.2, AC008406.3, AC008429.3, AC008438.2, AC008440.3, AC008443.3, AC008443.4, AC008494.2, AC008494.3, AC008507.2, AC008522.1, AC008525.2, AC008539.1, AC008543.5, AC008569.1, AC008572.1, AC008581.1, AC008588.1, AC008592.2, AC008601.1, AC008608.2,
AC008622.2, AC008632.1, AC008641.1, AC008652.1, AC008655.2, AC008662.1, AC008667.1, AC008667.3, AC008667.4, AC008676.1, AC008686.1, AC008687.2, AC008703.1, AC008708.1, AC008731.1, AC008734.2, AC008735.1, AC008735.2, AC008737.3, AC008738.1, AC008738.2, AC008738.3, AC008738.5, AC008738.6, AC008741.1,
AC008743.1, AC008750.5, AC008759.2, AC008759.3, AC008760.2, AC008761.1, AC008763.1, AC008764.2, AC008764.3, AC008764.5, AC008764.6, AC008764.7, AC008799.2, AC008805.2, AC008808.1, AC008808.2, AC008840.1, AC008871.1, AC008875.1, AC008883.1, AC008894.1, AC008897.2, AC008906.2, AC008914.1, AC008937.1,
AC008940.1, AC008957.3, AC008966.2, AC008972.1, AC008982.2, AC008991.1, AC008993.3, AC009039.1, AC009041.1, AC009041.3, AC009041.4, AC009053.2, AC009055.2, AC009061.1, AC009063.1, AC009063.3, AC009065.1, AC009065.7, AC009086.2, AC009087.1, AC009088.2, AC009088.3, AC009093.2, AC009093.4, AC009093.6,
AC009097.2, AC009097.3, AC009097.4, AC009102.1, AC009107.1, AC009110.1, AC009118.1, AC009118.2, AC009119.2, AC009120.2, AC009120.5, AC009126.1, AC009127.1, AC009133.2, AC009133.3, AC009133.4, AC009137.1, AC009139.1, AC009139.2, AC009148.1, AC009152.1, AC009154.2, AC009159.2, AC009163.4, AC009163.6,
AC009163.7, AC009229.2, AC009229.3, AC009237.15, AC009268.2, AC009269.3, AC009269.5, AC009271.1, AC009283.1, AC009292.2, AC009309.1, AC009318.2, AC009318.4, AC009320.1, AC009336.1, AC009365.4, AC009403.2, AC009407.1, AC009432.1, AC009464.1, AC009478.1, AC009486.1, AC009487.1, AC009487.3, AC009495.3,
AC009505.1, AC009509.2, AC009511.2, AC009522.1, AC009560.1, AC009570.1, AC009630.2, AC009654.1, AC009686.1, AC009716.1, AC009720.1, AC009779.5, AC009806.1, AC009812.1, AC009831.1, AC009902.3, AC009950.1, AC009951.5, AC009955.4, AC009961.1, AC009965.1, AC010082.1, AC010105.1, AC010132.4, AC010163.1,
AC010183.1, AC010196.1, AC010198.1, AC010201.1, AC010205.1, AC010207.1, AC010223.1, AC010247.2, AC010271.2, AC010273.2, AC010273.3, AC010280.1, AC010280.3, AC010307.3, AC010319.3, AC010319.5, AC010320.1, AC010320.3, AC010325.2, AC010327.5, AC010328.1, AC010333.3, AC010335.1, AC010336.1, AC010336.2,
AC010336.3, AC010387.1, AC010401.1, AC010401.2, AC010422.4, AC010445.1, AC010463.3, AC010487.3, AC010503.1, AC010503.2, AC010504.1, AC010511.1, AC010519.1, AC010530.1, AC010531.5, AC010536.3, AC010542.2, AC010542.4, AC010547.2, AC010551.3, AC010632.1, AC010641.1, AC010654.1, AC010680.4, AC010719.1,
AC010729.2, AC010735.2, AC010737.1, AC010745.2, AC010745.4, AC010761.2, AC010761.3, AC010761.5, AC010761.6, AC010768.2, AC010768.4, AC010776.2, AC010776.3, AC010834.1, AC010883.1, AC010894.3, AC010907.1, AC010907.2, AC010913.1, AC010973.2, AC010976.1, AC010980.1, AC010982.1, AC010983.1, AC010997.2,
AC010997.3, AC010997.5, AC011005.4, AC011131.1, AC011257.1, AC011333.1, AC011337.1, AC011352.1, AC011352.3, AC011363.1, AC011374.1, AC011389.2, AC011396.1, AC011445.1, AC011445.2, AC011450.1, AC011455.1, AC011462.2, AC011462.3, AC011466.1, AC011466.3, AC011468.3, AC011468.5, AC011471.2, AC011473.1,
AC011473.2, AC011474.2, AC011479.3, AC011481.1, AC011483.1, AC011484.1, AC011491.3, AC011495.3, AC011497.1, AC011498.1, AC011498.3, AC011500.3, AC011509.2, AC011510.1, AC011511.3, AC011516.1, AC011518.1, AC011586.1, AC011595.2, AC011601.1, AC011611.2, AC011676.4, AC011700.1, AC011726.3, AC011731.1,
AC011747.2, AC011753.2, AC011773.1, AC011815.1, AC011815.2, AC011816.2, AC011840.2, AC011840.3, AC011891.2, AC011939.2, AC011939.3, AC011990.1, AC011998.3, AC012038.1, AC012055.1, AC012065.1, AC012073.1, AC012081.1, AC012103.1, AC012150.1, AC012150.2, AC012157.2, AC012181.2, AC012213.2, AC012291.2,
AC012306.2, AC012307.1, AC012313.5, AC012313.7, AC012313.9, AC012317.1, AC012339.1, AC012358.3, AC012360.2, AC012363.2, AC012366.1, AC012368.1, AC012370.1, AC012409.1, AC012409.4, AC012442.1, AC012442.2, AC012456.2, AC012462.2, AC012485.1, AC012501.2, AC012506.2, AC012507.3, AC012508.1, AC012508.2,
AC012513.1, AC012531.1, AC012557.1, AC012560.1, AC012564.1, AC012588.1, AC012593.1, AC012615.1, AC012615.4, AC012615.5, AC012640.3, AC012645.4, AC012676.3, AC013356.2, AC013356.3, AC013394.1, AC013403.2, AC013451.2, AC013472.2, AC013480.1, AC013509.1, AC013546.1, AC013549.3, AC013553.3, AC013553.4,
AC013565.3, AC013652.2, AC013724.1, AC013726.1, AC013727.1, AC013731.1, AC013762.1, AC015468.3, AC015631.1, AC015660.2, AC015712.1, AC015712.7, AC015726.1, AC015726.2, AC015795.1, AC015802.1, AC015802.4, AC015802.5, AC015813.1, AC015813.4, AC015818.2, AC015819.2, AC015845.2, AC015849.2, AC015849.3,
AC015853.1, AC015853.2, AC015871.4, AC015878.2, AC015911.2, AC015912.1, AC015912.3, AC015936.2, AC015967.1, AC015977.2, AC016027.1, AC016027.3, AC016229.2, AC016257.1, AC016383.1, AC016394.2, AC016405.1, AC016405.2, AC016526.4, AC016556.1, AC016586.1, AC016588.2, AC016598.1, AC016687.2, AC016700.3,
AC016716.2, AC016722.3, AC016735.1, AC016737.2, AC016738.1, AC016745.2, AC016773.1, AC016822.1, AC016831.1, AC016831.5, AC016876.3, AC016877.3, AC016907.2, AC016994.1, AC016999.1, AC017002.1, AC017015.2, AC017048.2, AC017048.3, AC017053.1, AC017074.2, AC017076.1, AC017083.1, AC017100.1, AC017104.1,
AC017104.3, AC017116.1, AC018358.1, AC018442.2, AC018445.1, AC018450.1, AC018450.2, AC018521.2, AC018521.3, AC018521.4, AC018521.7, AC018529.1, AC018541.1, AC018552.2, AC018552.3, AC018553.1, AC018553.2, AC018558.1, AC018558.2, AC018607.1, AC018616.1, AC018653.1, AC018653.3, AC018680.1, AC018685.1,
AC018690.1, AC018692.1, AC018697.1, AC018730.1, AC018742.1, AC018752.1, AC018755.1, AC018755.4, AC018761.2, AC018761.3, AC018766.1, AC018866.1, AC018878.1, AC018904.2, AC018926.1, AC018926.2, AC018953.1, AC019103.1, AC019131.1, AC019186.1, AC019193.2, AC019193.3, AC019197.1, AC019209.1, AC019209.2,
AC019209.3, AC019211.1, AC019254.1, AC019254.2, AC019257.2, AC019349.1, AC020551.1, AC020558.1, AC020559.1, AC020611.2, AC020612.3, AC020651.1, AC020656.1, AC020656.2, AC020658.5, AC020659.2, AC020661.2, AC020661.4, AC020663.3, AC020703.1, AC020743.3, AC020765.2, AC020891.1, AC020900.1, AC020905.1,
AC020909.3, AC020910.5, AC020922.3, AC020922.4, AC020928.2, AC020931.1, AC020934.2, AC020978.4, AC020978.5, AC020980.1, AC021016.3, AC021087.4, AC021146.12, AC021180.1, AC021188.1, AC021192.1, AC021231.1, AC021242.3, AC021351.1, AC021422.1, AC021439.1, AC021483.1, AC021491.1, AC021491.3, AC021534.1,
AC021549.1, AC021594.1, AC021594.2, AC021678.2, AC021683.1, AC021739.2, AC021739.5, AC021785.1, AC021818.1, AC021979.1, AC021979.2, AC022001.2, AC022001.3, AC022007.1, AC022034.4, AC022079.1, AC022098.2, AC022098.4, AC022113.1, AC022140.1, AC022144.1, AC022146.2, AC022150.2, AC022154.1, AC022166.2,
AC022182.1, AC022201.2, AC022211.1, AC022211.3, AC022306.2, AC022306.3, AC022336.2, AC022364.1, AC022395.1, AC022400.2, AC022400.4, AC022447.6, AC022498.1, AC022509.3, AC022509.4, AC022511.1, AC022523.1, AC022535.1, AC022537.1, AC022558.2, AC022613.2, AC022706.1, AC022726.1, AC022726.2, AC022762.1,
AC022778.1, AC022784.2, AC022784.3, AC022784.6, AC022884.1, AC022903.1, AC022916.1, AC022916.4, AC022929.2, AC023034.2, AC023043.4, AC023051.1, AC023128.1, AC023137.1, AC023158.1, AC023300.1, AC023302.1, AC023310.4, AC023347.1, AC023389.1, AC023403.1, AC023442.3, AC023509.3, AC023510.1, AC023669.1,
AC023669.2, AC023790.2, AC023794.5, AC023794.6, AC023813.1, AC023825.2, AC023830.2, AC023906.3, AC023946.1, AC024028.1, AC024084.1, AC024132.2, AC024267.6, AC024451.4, AC024559.1, AC024560.1, AC024575.1, AC024610.2, AC024619.2, AC024651.2, AC024909.1, AC025031.4, AC025048.1, AC025154.1, AC025162.1,
AC025162.2, AC025165.5, AC025171.5, AC025175.1, AC025183.3, AC025257.1, AC025259.1, AC025262.1, AC025271.3, AC025271.4, AC025280.1, AC025283.2, AC025284.1, AC025287.2, AC025370.1, AC025423.1, AC025437.3, AC025437.4, AC025437.5, AC025442.1, AC025465.2, AC025465.3, AC025465.4, AC025575.1, AC025575.2,
AC025576.2, AC025580.3, AC025752.1, AC025754.1, AC025766.1, AC025773.1, AC025810.1, AC025822.2, AC025918.1, AC025946.1, AC025947.1, AC026124.1, AC026124.2, AC026191.1, AC026202.2, AC026202.3, AC026316.2, AC026333.3, AC026333.4, AC026336.3, AC026347.1, AC026355.3, AC026401.1, AC026458.2, AC026461.3,
AC026462.4, AC026469.1, AC026470.2, AC026471.1, AC026471.3, AC026471.4, AC026471.5, AC026495.1, AC026585.1, AC026620.1, AC026688.2, AC026691.1, AC026726.1, AC026740.1, AC026741.1, AC026765.2, AC026770.1, AC026780.2, AC026785.3, AC026803.1, AC026803.2, AC026950.2, AC026954.3, AC026992.1, AC027018.1,
AC027031.1, AC027031.2, AC027045.2, AC027088.1, AC027088.2, AC027097.2, AC027117.1, AC027237.4, AC027243.1, AC027243.2, AC027277.2, AC027279.1, AC027279.2, AC027281.1, AC027287.2, AC027288.1, AC027307.1, AC027307.3, AC027335.1, AC027343.1, AC027348.1, AC027449.1, AC027514.2, AC027601.3, AC027644.3,
AC027682.3, AC027682.4, AC027682.6, AC027688.2, AC027702.1, AC027763.2, AC027779.1, AC027796.1, AC027801.1, AC027801.3, AC027804.1, AC027807.2, AC027808.2, AC032019.1, AC032019.2, AC034102.3, AC034102.6, AC034102.7, AC034102.8, AC034154.1, AC034195.1, AC034198.2, AC034206.1, AC034213.1, AC034223.1,
AC034234.1, AC034236.3, AC034238.2, AC036222.1, AC037450.1, AC037486.1, AC040169.3, AC040170.1, AC040174.1, AC040174.2, AC040904.1, AC040914.1, AC040934.1, AC044839.2, AC044839.3, AC044849.1, AC048341.2, AC048344.4, AC048383.1, AC048387.1, AC051619.4, AC051619.6, AC051619.7, AC051619.8, AC051649.1,
AC053503.5, AC055716.3, AC055717.2, AC055811.1, AC055811.3, AC058791.1, AC060234.1, AC060234.3, AC060766.4, AC060766.6, AC061961.1, AC062004.1, AC062015.1, AC062032.1, AC063923.2, AC063947.1, AC063962.1, AC063965.1, AC063976.1, AC063977.6, AC064801.1, AC064802.1, AC064805.1, AC064807.3, AC064834.1,
AC064836.2, AC064836.3, AC064874.1, AC066612.2, AC066613.1, AC067750.1, AC067751.1, AC067817.1, AC067817.2, AC067852.3, AC067930.1, AC067930.3, AC067960.1, AC067969.2, AC068025.1, AC068051.1, AC068057.1, AC068112.1, AC068134.2, AC068189.1, AC068196.1, AC068205.1, AC068205.2, AC068234.3, AC068295.1,
AC068385.1, AC068389.1, AC068389.2, AC068418.1, AC068446.2, AC068473.5, AC068580.1, AC068594.1, AC068672.1, AC068675.1, AC068722.2, AC068724.1, AC068726.1, AC068768.1, AC068790.2, AC068790.3, AC068790.4, AC068790.5, AC068790.6, AC068792.1, AC068831.6, AC068888.2, AC068898.2, AC068944.1, AC068985.1,
AC068987.2, AC068987.3, AC069120.1, AC069148.1, AC069185.1, AC069209.1, AC069213.1, AC069234.1, AC069234.2, AC069234.4, AC069234.5, AC069287.3, AC069366.2, AC069503.1, AC069503.3, AC072039.2, AC072062.1, AC073046.1, AC073050.1, AC073052.2, AC073094.1, AC073133.2, AC073257.1, AC073257.2, AC073263.1,
AC073263.2, AC073283.2, AC073288.2, AC073314.1, AC073316.1, AC073321.1, AC073323.1, AC073325.1, AC073333.1, AC073342.2, AC073389.1, AC073409.1, AC073486.1, AC073508.3, AC073530.1, AC073569.3, AC073575.2, AC073610.2, AC073626.1, AC073655.1, AC073655.2, AC073657.1, AC073842.1, AC073842.2, AC073896.4,
AC073896.5, AC073957.1, AC073957.2, AC073987.1, AC074011.1, AC074029.3, AC074031.1, AC074032.1, AC074044.1, AC074050.2, AC074050.3, AC074099.1, AC074131.1, AC074135.1, AC074138.1, AC074183.1, AC074194.1, AC074212.1, AC074257.1, AC074286.1, AC074327.1, AC074389.3, AC076968.1, AC078777.1, AC078789.1,
AC078795.1, AC078802.1, AC078828.1, AC078842.1, AC078846.1, AC078850.2, AC078852.2, AC078880.1, AC078880.2, AC078883.2, AC078889.1, AC078905.1, AC078909.1, AC078929.1, AC078962.1, AC078962.3, AC078980.1, AC079015.1, AC079031.1, AC079031.2, AC079148.1, AC079171.1, AC079174.1, AC079305.1, AC079305.3,
AC079313.2, AC079328.2, AC079336.1, AC079340.1, AC079352.1, AC079354.2, AC079384.1, AC079385.3, AC079414.1, AC079414.3, AC079447.1, AC079598.1, AC079610.1, AC079612.2, AC079684.1, AC079760.1, AC079766.1, AC079790.1, AC079793.1, AC079801.1, AC079834.2, AC079866.2, AC079896.1, AC079907.1, AC079949.1,
AC079949.2, AC080013.3, AC080013.5, AC080038.2, AC080075.1, AC080078.1, AC080078.2, AC080129.1, AC080188.1, AC082651.4, AC083801.2, AC083843.2, AC083862.2, AC083864.1, AC083880.1, AC083900.1, AC084018.1, AC084018.2, AC084030.1, AC084036.1, AC084082.1, AC084116.1, AC084125.1, AC084125.3, AC084125.4,
AC084211.1, AC084262.1, AC084346.1, AC084398.2, AC084706.1, AC084756.1, AC084809.1, AC084838.1, AC084855.1, AC084864.1, AC084866.2, AC084871.1, AC084876.1, AC084882.1, AC087164.1, AC087190.1, AC087190.2, AC087190.3, AC087222.1, AC087235.2, AC087239.1, AC087257.1, AC087276.2, AC087277.2, AC087280.2,
AC087289.1, AC087289.2, AC087289.4, AC087289.5, AC087292.1, AC087301.1, AC087362.1, AC087362.2, AC087388.1, AC087392.5, AC087393.2, AC087430.1, AC087439.1, AC087500.2, AC087501.2, AC087518.1, AC087521.1, AC087521.3, AC087565.2, AC087588.2, AC087620.1, AC087623.1, AC087623.2, AC087623.3, AC087627.1,
AC087633.1, AC087664.1, AC087672.1, AC087683.2, AC087741.1, AC087749.2, AC087752.3, AC087854.1, AC087863.2, AC087893.2, AC087897.2, AC090023.2, AC090044.1, AC090109.1, AC090115.1, AC090116.1, AC090138.1, AC090150.2, AC090164.2, AC090181.2, AC090193.1, AC090206.1, AC090213.1, AC090229.1, AC090286.1,
AC090360.1, AC090409.1, AC090506.1, AC090510.2, AC090517.2, AC090527.3, AC090539.1, AC090559.2, AC090572.3, AC090587.2, AC090589.2, AC090607.4, AC090607.5, AC090617.1, AC090617.2, AC090617.3, AC090630.1, AC090679.2, AC090680.1, AC090692.1, AC090753.1, AC090772.1, AC090774.2, AC090791.1, AC090826.2,
AC090844.2, AC090912.1, AC090922.1, AC090948.1, AC090948.2, AC090970.2, AC090971.1, AC090971.5, AC090983.1, AC091027.1, AC091045.1, AC091062.1, AC091078.2, AC091096.1, AC091133.1, AC091133.3, AC091153.4, AC091167.5, AC091173.1, AC091179.1, AC091180.3, AC091180.5, AC091185.1, AC091212.1, AC091231.1,
AC091271.1, AC091493.1, AC091544.2, AC091563.1, AC091564.2, AC091564.5, AC091564.6, AC091588.1, AC091588.2, AC091729.2, AC091736.1, AC091814.1, AC091820.2, AC091946.1, AC091962.1, AC091965.1, AC091979.1, AC091979.2, AC092067.1, AC092068.1, AC092068.2, AC092069.1, AC092112.1, AC092117.1, AC092118.2,
AC092119.2, AC092119.3, AC092120.1, AC092130.1, AC092134.1, AC092138.2, AC092140.1, AC092142.2, AC092143.2, AC092155.1, AC092159.3, AC092162.2, AC092171.4, AC092265.1, AC092279.1, AC092295.1, AC092336.1, AC092338.1, AC092354.1, AC092354.2, AC092422.1, AC092431.1, AC092435.1, AC092436.3, AC092468.1,
AC092484.1, AC092535.4, AC092542.1, AC092546.1, AC092567.1, AC092590.1, AC092611.2, AC092620.2, AC092634.4, AC092652.2, AC092653.1, AC092667.1, AC092673.1, AC092675.1, AC092675.2, AC092687.1, AC092687.2, AC092718.4, AC092720.1, AC092725.1, AC092747.1, AC092800.1, AC092803.1, AC092807.1, AC092807.2,
AC092807.3, AC092810.3, AC092811.1, AC092828.1, AC092839.2, AC092849.2, AC092903.2, AC092920.1, AC092925.1, AC092941.2, AC092944.1, AC092953.2, AC092954.1, AC092994.1, AC093010.2, AC093025.1, AC093072.1, AC093074.1, AC093083.1, AC093117.1, AC093152.1, AC093159.1, AC093248.1, AC093249.2, AC093281.2,
AC093334.1, AC093424.1, AC093484.2, AC093484.4, AC093503.1, AC093503.2, AC093512.1, AC093523.1, AC093536.2, AC093591.2, AC093607.1, AC093620.1, AC093627.1, AC093627.3, AC093627.7, AC093668.2, AC093677.2, AC093702.1, AC093732.1, AC093732.2, AC093734.1, AC093752.2, AC093763.1, AC093766.1, AC093788.1,
AC093821.1, AC093833.1, AC093843.1, AC093865.1, AC093903.1, AC093904.1, AC093904.4, AC093911.1, AC093915.1, AC093916.1, AC095050.1, AC095057.2, AC095057.3, AC096536.2, AC096588.1, AC096631.1, AC096649.1, AC096669.1, AC096677.2, AC096711.2, AC096736.1, AC096745.2, AC096920.1, AC096921.2, AC096992.2,
AC096996.2, AC097358.2, AC097359.3, AC097372.1, AC097381.3, AC097461.1, AC097480.1, AC097532.2, AC097639.1, AC097641.2, AC097658.2, AC097713.1, AC097724.1, AC098479.1, AC098614.1, AC098828.2, AC098850.2, AC098934.4, AC099063.1, AC099066.1, AC099314.1, AC099329.1, AC099329.2, AC099343.2, AC099344.2,
AC099398.1, AC099508.1, AC099508.2, AC099524.1, AC099541.1, AC099550.1, AC099554.1, AC099681.2, AC099681.3, AC099684.3, AC099786.1, AC099788.1, AC099811.1, AC099811.4, AC099811.5, AC100778.1, AC100778.2, AC100778.3, AC100788.1, AC100791.1, AC100791.2, AC100791.3, AC100793.2, AC100801.1, AC100803.3,
AC100810.3, AC100830.2, AC100832.2, AC100835.1, AC100836.1, AC100847.1, AC100861.2, AC100871.2, AC100872.2, AC102941.1, AC102945.1, AC102953.2, AC103563.2, AC103564.1, AC103591.3, AC103681.2, AC103702.1, AC103719.1, AC103724.3, AC103739.2, AC103740.2, AC103769.1, AC103808.2, AC103808.5, AC103809.1,
AC103843.1, AC103855.3, AC103876.1, AC103925.1, AC103952.1, AC103996.3, AC104002.3, AC104012.1, AC104063.1, AC104071.1, AC104113.1, AC104116.1, AC104117.3, AC104119.1, AC104123.1, AC104129.1, AC104135.1, AC104187.1, AC104233.1, AC104365.3, AC104389.2, AC104389.5, AC104411.1, AC104435.2, AC104445.1,
AC104457.2, AC104461.1, AC104463.1, AC104472.1, AC104506.1, AC104521.1, AC104532.2, AC104534.1, AC104564.2, AC104564.3, AC104564.4, AC104564.5, AC104623.1, AC104640.1, AC104653.2, AC104662.2, AC104664.1, AC104695.4, AC104758.2, AC104758.4, AC104758.5, AC104777.1, AC104794.2, AC104794.4, AC104794.5,
AC104823.1, AC104825.1, AC104961.1, AC104964.2, AC104984.1, AC104984.2, AC104985.1, AC104985.2, AC105020.5, AC105020.6, AC105046.1, AC105094.2, AC105105.1, AC105105.2, AC105105.3, AC105137.2, AC105206.1, AC105219.2, AC105219.3, AC105265.4, AC105271.1, AC105275.1, AC105275.2, AC105290.1, AC105343.1,
AC105345.1, AC105384.1, AC105390.1, AC105415.1, AC105429.1, AC105450.1, AC105460.1, AC105935.1, AC105935.2, AC106028.2, AC106028.4, AC106028.5, AC106037.2, AC106037.3, AC106052.1, AC106732.1, AC106738.1, AC106739.1, AC106782.5, AC106789.1, AC106791.2, AC106795.3, AC106795.5, AC106798.1, AC106799.1,
AC106820.3, AC106820.4, AC106858.1, AC106864.1, AC106870.1, AC106871.1, AC106874.1, AC106875.2, AC106886.3, AC107068.1, AC107072.1, AC107074.1, AC107079.1, AC107241.1, AC107294.1, AC107308.1, AC107373.2, AC107375.1, AC107463.1, AC107884.2, AC107905.1, AC107909.2, AC107952.2, AC107973.1, AC108002.1,
AC108025.1, AC108037.1, AC108058.1, AC108066.1, AC108067.1, AC108134.2, AC108134.3, AC108136.1, AC108142.1, AC108448.1, AC108449.1, AC108449.2, AC108449.3, AC108463.2, AC108472.1, AC108482.1, AC108488.1, AC108488.2, AC108515.1, AC108516.1, AC108673.2, AC108676.1, AC108693.2, AC108747.1, AC108751.4,
AC108752.1, AC108868.2, AC109322.1, AC109347.2, AC109439.2, AC109449.1, AC109454.2, AC109460.4, AC109462.1, AC109462.2, AC109462.3, AC109471.1, AC109479.3, AC109492.1, AC109597.2, AC110011.1, AC110058.1, AC110285.2, AC110285.4, AC110285.5, AC110285.6, AC110603.1, AC110716.1, AC110760.1, AC110769.1,
AC110769.2, AC110792.3, AC110921.1, AC111149.2, AC111152.2, AC111170.1, AC111170.2, AC111194.1, AC111198.1, AC112187.3, AC112211.1, AC112219.1, AC112219.2, AC112220.2, AC112236.2, AC112484.1, AC112495.1, AC112693.3, AC112721.2, AC112907.1, AC112907.3, AC113189.1, AC113189.3, AC113194.1, AC113331.1,
AC113347.4, AC113361.1, AC113391.2, AC113398.2, AC113418.1, AC113608.2, AC113615.1, AC114271.1, AC114316.1, AC114401.1, AC114488.3, AC114489.1, AC114501.3, AC114546.2, AC114550.2, AC114730.1, AC114760.2, AC114776.1, AC114781.2, AC114803.1, AC114814.1, AC114928.1, AC114956.1, AC114956.3, AC115102.1,
AC115618.1, AC115619.1, AC115622.1, AC116021.1, AC116025.2, AC116036.2, AC116312.1, AC116337.3, AC116348.3, AC116351.2, AC116366.1, AC116609.2, AC116616.1, AC116651.1, AC116667.1, AC117383.1, AC117386.1, AC117386.2, AC117394.2, AC117465.1, AC117473.1, AC117498.1, AC117500.1, AC117500.3, AC117503.1,
AC117944.1, AC118344.1, AC118553.1, AC118658.1, AC118754.2, AC118755.1, AC118755.2, AC119396.1, AC119424.1, AC119427.1, AC119677.1, AC120024.1, AC120498.2, AC120498.8, AC120498.9, AC121333.1, AC121338.1, AC121338.2, AC121757.1, AC121761.2, AC121764.1, AC121764.2, AC122134.1, AC122136.1, AC122683.1,
AC122688.2, AC123595.1, AC123595.2, AC123768.2, AC123912.1, AC123912.2, AC124016.2, AC124045.1, AC124067.1, AC124067.2, AC124067.4, AC124069.1, AC124276.1, AC124283.1, AC124784.1, AC124861.1, AC124944.1, AC125257.2, AC125421.1, AC125494.1, AC125494.3, AC125603.1, AC125603.3, AC125611.3, AC125613.1,
AC126118.1, AC126121.2, AC126175.2, AC126177.3, AC126178.1, AC126323.3, AC126407.1, AC126696.1, AC126755.3, AC126763.1, AC126773.6, AC127002.2, AC127024.2, AC127024.3, AC127024.6, AC127029.2, AC127459.1, AC127496.3, AC127496.5, AC127521.1, AC127522.1, AC127537.1, AC128687.2, AC128709.1, AC128709.3

Factor: SMARCA4 (SWI/SNF related BAF chromatin remodeling complex subunit ATPase 4)
